# regulation of cytoskeleton organization

Organism: Homo sapiens
Source: Harmonizome dataset GO Biological Process Annotations 2015
Set type: biological process

Any process that modulates the frequency, rate or extent of the formation, arrangement of constituent parts, or disassembly of cytoskeletal structures. (Gene Ontology, GO_0051493)

Genes (360):
ABI2, ABL1, ABL2, ACTR2, ACTR3, ACTR3B, ACTR3C, ADD1, ADD2, AFAP1, ALMS1, ALOX15, AP1AR, APC, APOA1, ARAP1, ARF1, ARF6, ARFGEF1, ARFIP1, ARFIP2, ARHGAP6, ARHGEF10, ARHGEF15, ARHGEF19,
ARHGEF2, ARL2, ARPC1A, ARPC1B, ARPC2, ARPC3, ARPC5, ARPC5L, ASAP3, ATAT1, AURKA, AURKB, AVIL, BAG4, BAIAP2, BAIAP2L1, BCAS3, BECN1, BMERB1, BMP10, BORA, BRAF, BRCA1, BRK1, BST2,
C15orf62, CAMSAP3, CAPG, CAPN2, CAPN6, CAPZA1, CAPZA2, CAPZA3, CAPZB, CARMIL1, CAV3, CCDC88A, CCL11, CCL21, CCL24, CCL26, CCN2, CCNB1, CCNF, CCR7, CD2AP, CDC42, CDC42EP1, CDC42EP2, CDC42EP3,
CDC42EP4, CDC42EP5, CDK5, CDK5R1, CDK5RAP2, CDKN1B, CELSR1, CEP131, CEP250, CEP76, CFL1, CFL2, CHEK1, CHMP1A, CHMP1B, CHMP2A, CHMP2B, CHMP4B, CHMP4C, CHMP5, CHORDC1, CIB1, CIT, CKAP2, CLASP1,
CLASP2, CLIC4, CLIP1, CLIP3, CORO1A, CORO1B, CPAP, CRIPAK, CRK, CSF1R, CSF3, CTNNB1, CTSV, CTTN, CXCL12, CYFIP1, CYLD, DAPK3, DIXDC1, DLC1, DLG1, DMTN, DSTN, DYNLT1, ECT2,
EDN1, EFNA5, EML2, EML4, EPHA1, EPHA3, EPHA5, EPS8, ESPN, EVL, F11R, F2RL1, FER, FES, FGF13, FHOD1, FHOD3, FKBP4, FMN1, FZD10, GEN1, GMFB, GMFG, GPM6B, GPR65,
GRB2, GRHL3, GSN, HAX1, HCK, HDAC2, HDAC6, HRAS, HRG, ICAM1, ILK, INPP5J, INPP5K, IQGAP2, ITGB1BP1, JAM3, JMY, KANK1, KATNB1, KIF11, KIRREL1, KISS1R, KNSTRN, LATS1, LIMA1,
LIMK1, LMOD1, LMOD2, LMOD3, LRP1, MAP3K1, MAP6D1, MAPK1, MAPK3, MAPRE1, MAPT, MARK2, MEF2C, MID1, MID1IP1, MLST8, MTOR, MTSS1, MYADM, MYCBP2, MYLK3, MYO1F, MYOC, NCK1, NCK2,
NCKAP1, NCKAP1L, NEB, NEK2, NES, NEXN, NF2, NOX4, NPHS1, NPM1, NTF3, NTRK3, NUBP1, OR2A4, P2RX7, PAK1, PAK3, PARP3, PDCD6IP, PDGFA, PDGFRA, PDGFRB, PDXP, PFDN2, PFN1,
PFN2, PHPT1, PICK1, PKD1, PKHD1, PLEK, PLEKHH2, PLK1, PLK2, PLK4, PLXNA3, PLXNB1, PPFIA1, PPM1E, PPM1F, PREX1, PRKCD, PRKCE, PRKN, PROX1, PSRC1, PTGER4, PTK2, PTK2B, PYCARD,
RAB6C, RAC1, RACGAP1, RAPGEF3, RASA1, RCC2, RDX, RGCC, RGS2, RHOA, RHOD, RHOQ, RICTOR, RNF4, ROCK1, ROCK2, S100A10, S100A8, S100A9, S1PR1, SBDS, SCIN, SDC4, SEMA3E, SEMA5A,
SENP6, SERPINF2, SFRP1, SH3BGRL3, SHANK1, SHANK3, SHROOM2, SIGLEC15, SIRT2, SKA1, SKA2, SKA3, SLAIN2, SLC39A12, SLC9A1, SLIT2, SMAD3, SNCA, SORBS3, SPAG5, SPAST, SPECC1L, SPICE1, SPIRE1, SPIRE2,
SPTA1, SPTAN1, SPTB, SPTBN1, SPTBN2, SPTBN4, SPTBN5, SSH1, SSH2, SSH3, STMN1, STMN2, STMN3, STMN4, STMND1, STX2, SYNPO, TAC1, TACR1, TACSTD2, TAOK1, TBCD, TEK, TENM1, TGFB1,
TMEM67, TMOD1, TMOD2, TMOD3, TMOD4, TMSB10, TMSB4X, TMSB4Y, TPM1, TPR, TPX2, TRIM27, TRIM37, TRIM54, TRIOBP, TRPV4, TSC1, TWF1, TWF2, VANGL2, VASP, VIL1, VILL, VPS4B, WAS,
WASF1, WASF2, WASHC1, WASL, WHAMM, WNT11, WNT3A, WNT4, XPO1, XRCC3

Link: http://amigo.geneontology.org/amigo/term/GO:0051493
